primary ovarian insufficiency 3
Drosophila melanogaster, Alliance of Genome Resources disease annotations

A primary ovarian insufficiency characterized by the cessation of ovarian function before the age of 40 years, with amenorrhea, hypoestrogenism, and elevated serum gonadotropin concentrations that has material basis in heterozygous mutation in the FOXL2 gene on chromosome 3q22.

Identifier: DOID:0080860
Synonyms: POF3; premature ovarian failure 3
Parent terms: is a autosomal dominant disease; is a primary ovarian insufficiency
Evidence codes: IEA electronic annotation

Associated genes (1):
- slp1 (sloppy paired 1): implicated via orthology, IEA based on FOXL2 (Hsa)
